GOBP_SENSORY_PERCEPTION_OF_SWEET_TASTE
Mus musculus, MSigDB 2026.2.Mm, GO biological process

sensory perception of sweet taste

Exact source: GO:0050916

Members (8):
Calhm1, Gnat3, Itpr3, Reep2, Rgs21, Tas1r1, Tas1r2, Tas1r3
